Organism: Candida tropicalis MYA-3404
Source: Gene Ontology annotations
Aspect: biological process
Evidence codes: IEA electronic annotation

Genes annotated directly (1):
- SLA1 (cytoskeletal protein-binding protein): acts upstream of or within, IEA

GO term: actin cortical patch assembly
Assembly of an actin cortical patch, a discrete actin-containing structure found at the plasma membrane of fungal cells.
Identifier: GO:0000147
Parent terms: is a cellular component assembly; is a cortical actin cytoskeleton organization; is a actin cortical patch organization
